TG(18:1(11Z)/15:0/18:3(9Z,12Z,15Z))
Homo sapiens, Harmonizome dataset HMDB Metabolites of Enzymes

Link: http://www.hmdb.ca/metabolites/HMDB49107
Set type: metabolite
Association: protein-metabolite associations by manual literature curation
Measurement: association by literature curation

Genes (34):
APOA1, APOA4, APOA5, APOB, APOC3, APOE, CD36, CEL, CES1, CETP, CPT1A, CPT1B, CPT2, DGAT1, DGAT2, LIPA, LIPC, LIPE, LIPF, LIPG, LPL, MGLL, MOGAT1, MOGAT2, MOGAT3,
MTTP, P4HB, PLB1, PNLIP, PNLIPRP1, PNLIPRP2, PNPLA3, PNPLA4, SLC27A1
